Set: secondary hypertrophic osteoarthropathy
Species: Homo sapiens
Database: Harmonizome dataset DISEASES Text-mining Gene-Disease Association Evidence Scores
Set type: disease
Association: gene-disease associations from automated text-mining of biomedical literature
Measurement: association by text-mining

Genes (16):
SLCO2A1, NPRL3, GFER, DAXX, AVP, LAP3, GHRH, NRAS, CALCA, KRAS, HRAS, IL1RN, POMC, ALPG, ALPP, ALPL
